# RPLP2

Organism: Homo sapiens
Source: Enrichr library BioPlex 2017
Set type: proteins that physically interact with the named protein or belong to its complex
Resource: http://bioplex.hms.harvard.edu/

Genes (10):
CNBP, DGCR8, MAGEB10, MECP2, RBM34, RPL28, RPL37A, RPL8, RRS1, SART3
